Regulator: EWSR1 (EWS RNA binding protein 1)
Organism: Homo sapiens
Source: RegNetwork

Targets (123):
- ACTL6A (actin like 6A)
- AGT (angiotensinogen)
- ATF1 (activating transcription factor 1)
- ATN1 (atrophin 1)
- ATXN3 (ataxin 3)
- BAD (BCL2 associated agonist of cell death)
- BARD1 (BRCA1 associated RING domain 1)
- BNIP3L (BCL2 interacting protein 3 like)
- BRME1 (break repair meiotic recombinase recruitment factor 1)
- BTK (Bruton tyrosine kinase)
- C11orf16 (chromosome 11 open reading frame 16)
- CALM1 (calmodulin 1)
- CCDC91 (coiled-coil domain containing 91)
- CCK (cholecystokinin)
- CD177 (CD177 molecule)
- CEACAM5 (CEA cell adhesion molecule 5)
- CETP (cholesteryl ester transfer protein)
- CFDP1 (chromatin remodeling protein CFDP1)
- CNST (consortin, connexin sorting protein)
- CPSF6 (cleavage and polyadenylation specific factor 6)
- CPSF7 (cleavage and polyadenylation specific factor 7)
- CREBBP (CREB binding lysine acetyltransferase)
- CUEDC2 (CUE domain containing 2)
- CXADR (CXADR cell adhesion molecule)
- DFFA (DNA fragmentation factor subunit alpha)
- DMRTB1 (DMRT like family B with proline rich C-terminal 1)
- DNAJB3P (DnaJ heat shock protein family (Hsp40) member B3, pseudogene)
- DYNLL2 (dynein light chain LC8-type 2)
- EGR2 (early growth response 2)
- ELAVL3 (ELAV like RNA binding protein 3)
- ELAVL4 (ELAV like RNA binding protein 4)
- ERCC5 (ERCC excision repair 5, endonuclease)
- EWSR1 (EWS RNA binding protein 1)
- FAM131C (family with sequence similarity 131 member C)
- FASN (fatty acid synthase)
- FLI1 (Fli-1 proto-oncogene, ETS transcription factor)
- GNPDA1 (glucosamine-6-phosphate deaminase 1)
- GPBP1L1 (GC-rich promoter binding protein 1 like 1)
- HBP1 (HMG-box transcription factor 1)
- HERPUD1 (homocysteine inducible ER protein with ubiquitin like domain 1)
- HMGA1 (high mobility group AT-hook 1)
- HSPA2 (heat shock protein family A (Hsp70) member 2)
- KCNMB1 (potassium calcium-activated channel subfamily M regulatory beta subunit 1)
- KEL (Kell metallo-endopeptidase (Kell blood group))
- KHDRBS2 (KH RNA binding domain containing, signal transduction associated 2)
- KRR1 (KRR1 small subunit processome component)
- KXD1 (KxDL motif containing 1)
- LILRA3 (leukocyte immunoglobulin like receptor A3)
- MAGEA11 (MAGE family member A11)
- MAPK1IP1L (mitogen-activated protein kinase 1 interacting protein 1 like)
- MATK (megakaryocyte-associated tyrosine kinase)
- MDFI (MyoD family inhibitor)
- MITF (melanocyte inducing transcription factor)
- MNS1 (meiosis specific nuclear structural 1)
- MRPS18B (mitochondrial ribosomal protein S18B)
- MSC (musculin)
- MTCP1 (mature T cell proliferation 1)
- MTMR9 (myotubularin related protein 9)
- MVK (mevalonate kinase)
- MYL6 (myosin light chain 6)
- MYO1F (myosin IF)
- MYOZ2 (myozenin 2)
- NBPF3 (NBPF member 3)
- NDRG1 (N-myc downstream regulated 1)
- NDUFB1 (NADH:ubiquinone oxidoreductase subunit B1)
- NDUFV1 (NADH:ubiquinone oxidoreductase core subunit V1)
- NINL (ninein like)
- NLE1 (notchless homolog 1)
- NPPB (natriuretic peptide B)
- NR0B1 (nuclear receptor subfamily 0 group B member 1)
- NSUN4 (NOP2/Sun RNA methyltransferase 4)
- NTNG2 (netrin G2)
- PCBP1 (poly(rC) binding protein 1)
- PDHX (pyruvate dehydrogenase complex component X)
- PGLS (6-phosphogluconolactonase)
- PHLDA1 (pleckstrin homology like domain family A member 1)
- PLSCR1 (phospholipid scramblase 1)
- POLR2G (RNA polymerase II subunit G)
- POU4F1 (POU class 4 homeobox 1)
- POU5F1 (POU class 5 homeobox 1)
- PRKCA (protein kinase C alpha)
- PRTFDC1 (phosphoribosyl transferase domain containing 1)
- PRUNE2 (prune homolog 2 with BCH domain)
- PTK2B (protein tyrosine kinase 2 beta)
- RAB37 (RAB37, member RAS oncogene family)
- RAD23A (RAD23 nucleotide excision repair protein A)
- RALYL (RALY RNA binding protein like)
- RASL11B (RAS like family 11 member B)
- RBPMS (RNA binding protein, mRNA processing factor)
- RHOXF2 (Rhox homeobox family member 2)
- RMND5B (required for meiotic nuclear division 5 homolog B)
- RNF183 (ring finger protein 183)
- RPL31 (ribosomal protein L31)
- RPS15A (ribosomal protein S15a)
- SALL2 (spalt like transcription factor 2)
- SELENOI (selenoprotein I)
- SERP2 (stress associated endoplasmic reticulum protein family member 2)
- SF1 (splicing factor 1)
- SLC1A1 (solute carrier family 1 member 1)
- SLC22A24 (solute carrier family 22 member 24)
- SMAD1 (SMAD family member 1)
- SMAD4 (SMAD family member 4)
- SNRPC (small nuclear ribonucleoprotein polypeptide C)
- SSBP2 (single stranded DNA binding protein 2)
- SUV39H2 (SUV39H2 histone lysine methyltransferase)
- TAF1 (TATA-box binding protein associated factor 1)
- TERT (telomerase reverse transcriptase)
- TGFBR2 (transforming growth factor beta receptor 2)
- TMSB4Y (thymosin beta 4 Y-linked)
- TPGS2 (tubulin polyglutamylase complex subunit 2)
- TRIM37 (tripartite motif containing 37)
- TRPV5 (transient receptor potential cation channel subfamily V member 5)
- TSPAN3 (tetraspanin 3)
- TULP2 (TUB like protein 2)
- USP7 (ubiquitin specific peptidase 7)
- VPS72 (vacuolar protein sorting 72 homolog)
- WDR37 (WD repeat domain 37)
- WWP1 (WW domain containing E3 ubiquitin protein ligase 1)
- WWP2 (WW domain containing E3 ubiquitin protein ligase 2)
- YWHAG (tyrosine 3-monooxygenase/tryptophan 5-monooxygenase activation protein gamma)
- YY1AP1 (YY1 associated protein 1)
- ZDHHC3 (zDHHC palmitoyltransferase 3)
- ZNF165 (zinc finger protein 165)
